Organism: Mus musculus
Source: Gene Ontology annotations
Aspect: molecular function
Evidence codes: IBA biological aspect of ancestor; IDA direct assay; IEA electronic annotation; IMP mutant phenotype; ISO sequence orthology; ISS sequence or structural similarity

Genes annotated directly (3):
- Got1 (glutamic-oxaloacetic transaminase 1, soluble): enables, IDA (occurs in adipocyte) PMID:17545671; IDA PMID:1914521; IDA (occurs in cytosol) PMID:4193185; IDA PMID:7444718; 4 more
- Got2 (glutamatic-oxaloacetic transaminase 2, mitochondrial): enables, IDA (occurs in metanephros) PMID:1180875; IDA PMID:14701727; IDA (occurs in liver) PMID:1820020; IDA (occurs in metanephros) PMID:2139228; 11 more
- Got1l1 (glutamic-oxaloacetic transaminase 1-like 1): enables, IDA PMID:25287256; IEA; IBA; ISO

GO term: L-aspartate:2-oxoglutarate transaminase activity
Catalysis of the reaction: L-aspartate + 2-oxoglutarate = oxaloacetate + L-glutamate.
Identifier: GO:0004069
Synonyms: L-aspartate:2-oxoglutarate aminotransferase activity
Parent terms: is a amino acid transaminase activity
